Gene set: triphenyltin
Species: Homo sapiens
Database: Harmonizome dataset CTD Gene-Chemical Interactions
Link: http://ctdbase.org/detail.go?type=chem&acc=C030665
Set type: chemical
Association: gene-chemical associations by manual literature curation
Measurement: association by literature curation

Genes (12):
CALM1, CYBA, CYP19A1, HCK, HSD11B2, ITGB2, NCF1, NFATC1, NOS1, PPARG, SRD5A2, TNFSF11
